Set: EPI-1586-1 (MAPK1)
Species: Homo sapiens
Database: Harmonizome dataset NURSA Protein Complexes
Set type: protein complex
Association: protein-protein complex associations by identification of protein in complex recovered using IP-MS
Measurement: protein complex by immuno-precipitation followed by mass spectrometry

Genes (60):
ACACA, ACTG1, ALDH3A1, ARHGAP24, B3GLCT, CLK3, DCD, DDB1, DDX39A, DSG1, DSP, DYNC1H1, EEF1A1, EEF1A2, EIF4A2, FASN, FBXW11, FLNA, FLNB, GAPDH, GTF2I, HSP90AA1, HSP90AB1, HSPA1B, HSPA2,
HSPA5, HSPA6, HSPA8, IQGAP1, JUP, LDHA, LMNA, LYSMD3, MAP10, MKI67, NDRG1, PARP1, PCBP1, PRDX1, PSMC1, RB1, RBBP7, RPL11, RPL7, SF3B3, SFPQ, TEF, TOP1, TOP2A, TRIP13,
TUBA3E, TUBB, TUBB2A, TUBB4B, TUBB6, TUBB7P, UBA52, UBQLN1, UBQLN4, XXYLT1
